embryonic retina morphogenesis in camera-type eye
Sus scrofa, Gene Ontology annotations

The process in which the anatomical structure of the retina is generated and organized in a camera-type eye during the embryonic life stage.

Identifier: GO:0060059
Parent terms: is a embryonic morphogenesis; part of retina morphogenesis in camera-type eye
Aspect: biological process
Evidence codes: IEA electronic annotation

Genes annotated directly: involved in, IEA (6):
LHX1, HIPK1, RBP4, PROX2, HIPK2, PROX1
